N-formyl peptide receptor 3 (FPR3)
Therapeutic Target Database, literature-reported target

Gene: FPR3
Synonyms: Formyl peptide receptor-like 2; FPRL2; FPRH1; FMLP-related receptor II; FMLP-R-II
Function: Low affinity receptor for N-formyl-methionyl peptides, which are powerful neutrophils chemotactic factors. Binding of FMLP to the receptor causes activation of neutrophils. This response is mediated via a G-protein that activates a phosphatidylinositol-calcium second messenger system.

Drugs by highest clinical status
Preclinical: humanin (agonist)
Investigative: LXA4 (agonist)
